pseudoachondroplasia
Danio rerio, Alliance of Genome Resources disease annotations

An osteochondrodysplasia that has material basis in mutations in the COMP gene which results in short limb dwarfism.

Identifier: DOID:0080047
Synonyms: PSACH; pseudoachondroplastic dysplasia; pseudoachondroplastic spondyloepiphyseal dysplasia; pseudoachondroplastic spondyloepiphyseal dysplasia syndrome
Parent terms: is a autosomal dominant disease; is a osteochondrodysplasia; is a achondroplasia
Evidence codes: IEA electronic annotation

Associated genes (1):
- comp (cartilage oligomeric matrix protein): implicated via orthology, IEA based on COMP (Hsa), Comp (Mmu)
